# positive regulation of Fc-gamma receptor signaling pathway involved in phagocytosis

Organism: Macaca mulatta
Source: Gene Ontology annotations
Aspect: biological process
Evidence codes: IEA electronic annotation

Any process that activates or increases the frequency, rate or extent of Fc-gamma receptor signaling pathway involved in phagocytosis.

Genes annotated directly (1):
- APPL2 (adaptor protein, phosphotyrosine interacting with PH domain and leucine zipper 2): involved in, IEA

Identifier: GO:1905451
Synonyms: positive regulation of Fc gamma receptor-dependent phagocytosis; positive regulation of Fc-gamma receptor signalling pathway involved in phagocytosis; positive regulation of Fcgamma receptor-mediated phagocytosis; positive regulation of IgG-mediated phagocytosis; up regulation of Fc gamma receptor-dependent phagocytosis; up regulation of Fc-gamma receptor signaling pathway involved in phagocytosis
Parent terms: is a positive regulation of phagocytosis; is a positive regulation of Fc receptor mediated stimulatory signaling pathway
Regulates: positively regulates Fc-gamma receptor signaling pathway involved in phagocytosis
